ZNF549 (Homo sapiens): relations recorded in curated interaction databases

ZNF549 interacts with CUL3 (BioGRID) [PMID 35563538]; EMD (IntAct/BioGRID) [PMID 32296183]; IL3 (IntAct) [PMID 33179750]; SORL1 (IntAct/BioGRID) [PMID 28514442, 33961781].